Penicillium stoloniferum virus S: curated Gene Ontology annotations
Source: UniProt-GOA
Evidence codes: IPI physical interaction

identical protein binding (molecular function, GO:0042802)
- cp (Capsid protein): enables, IPI with UniProtKB:Q1JTL4 PMID:18462682
